Organism: Homo sapiens
Source: Rat Genome Database disease ontology annotations
Evidence codes: IAGP association of genotype and phenotype

Genes annotated directly (1):
- TNNC2 (troponin C2, fast skeletal type): IAGP from ClinVar; IAGP from OMIM

Disease: congenital myopathy 15
A congenital myopathy that is characterized by symptom onset soon after birth and that has material basis in heterozygous mutation in the TNNC2 gene on chromosome 20q13. Affected infants are hypotonic and have severe respiratory insufficiency and feeding problems, sometimes requiring mechanical ventilation or tube feeding.
Identifier: DOID:0081347
Synonyms: CMYO15; CMYP15; MYONRI; MYOPATHY, CONGENITAL, WITH NEONATAL RESPIRATORY INSUFFICIENCY
Parent terms: is a autosomal dominant disease; is a congenital myopathy; is a neonatal respiratory failure
